# ornithine translocase deficiency

Organism: Homo sapiens
Source: DISEASES (Jensen lab), knowledge channel; confidence from 1 to 5

An amino acid metabolic disorder that has material basis in deficiency of ornithine translocase resulting in the accumulation of ammonia in the blood.

Genes annotated directly (1):
- SLC25A15 (solute carrier family 25 member 15): confidence 5, MedlinePlus

Identifier: DOID:0050720
Synonyms: HHH; HHHS; HHH syndrome; hyperornithinemia-hyperammonemia-homocitrullinemia syndrome; hyperornithinemia-hyperammonemia-homocitrullinuria; hyperornithinemia-hyperammonemia-homocitrullinuria (HHH) syndrome
Parent terms: is a syndrome; is a Hyperammonemia; is a urea cycle disorder
